Organism: Caenorhabditis elegans
Source: Gene Ontology annotations
Aspect: biological process
Evidence codes: IBA biological aspect of ancestor

Genes annotated directly (1):
- abch-1 (ABC transporter domain-containing protein): involved in, IBA

GO term: cholesterol efflux
The directed movement of cholesterol, cholest-5-en-3-beta-ol, out of a cell or organelle.
Identifier: GO:0033344
Synonyms: cholesterol export
Parent terms: is a cholesterol transport
